Gene list: TG(20:3(5Z,8Z,11Z)/18:3(9Z,12Z,15Z)/20:4(5Z,8Z,11Z,14Z))
Species: Homo sapiens
Database: Harmonizome dataset HMDB Metabolites of Enzymes
Link: http://www.hmdb.ca/metabolites/HMDB51290
Set type: metabolite
Association: protein-metabolite associations by manual literature curation
Measurement: association by literature curation

Genes (34):
APOA1, APOA4, APOA5, APOB, APOC3, APOE, CD36, CEL, CES1, CETP, CPT1A, CPT1B, CPT2, DGAT1, DGAT2, LIPA, LIPC, LIPE, LIPF, LIPG, LPL, MGLL, MOGAT1, MOGAT2, MOGAT3,
MTTP, P4HB, PLB1, PNLIP, PNLIPRP1, PNLIPRP2, PNPLA3, PNPLA4, SLC27A1
